mesenchymal cell proliferation involved in ureteric bud development
Gallus gallus, Gene Ontology annotations

The multiplication or reproduction of cells, resulting in the expansion of a mesenchymal cell population of the ureteric bud, that contributes to ureteric bud development.

Identifier: GO:0072138
Parent terms: is a mesenchymal cell proliferation; is a cell proliferation involved in kidney development; part of ureteric bud development
Aspect: biological process
Evidence codes: IEA electronic annotation

Genes annotated directly (2):
- BMP2 (bone morphogenetic protein 2): involved in, IEA
- GPC3 (glypican 3): involved in, IEA
